microRNA set: canonical Wnt signaling pathway involved in metanephric kidney development (GO:0061290)
Species: Homo sapiens
Database: miEAA, GO Annotations indirect mature

microRNAs (7):
hsa-miR-92a-3p hsa-miR-24-3p hsa-miR-10b-5p hsa-miR-132-3p hsa-miR-29b-3p hsa-miR-27a-3p hsa-miR-1-3p
